Organism: Homo sapiens
Source: ChEA3 tissue library, ovary
Content: genes co-expressed with the factor in samples of this tissue

Co-expressed genes (300):
NCKAP1, SF3B1, XPO1, DDX6, ZNF322, MOB1A, ARL5A, ZNF644, CREB1, RIF1, MARCHF7, FHIP2A, SPAST, ZNF148, FBXL3, MAN1A2, CANX, CAND1, DPY19L4, UHMK1, HIPK3, ZBTB41, SERP1, SCYL2, CFAP97,
PTAR1, ZMYM4, GABPA, PDS5A, ZNF680, ZNF451, ZDHHC20, PHIP, PPP4R2, FOXN2, CAPRIN1, CGGBP1, PPM1A, ALG10B, OSBPL8, FEM1B, OXR1, TRAPPC8, G2E3, ZBTB44, BMPR1A, ZMYM2, POLR2M, PLCG2, BIRC6,
ANKIB1, ARHGAP5, AFTPH, MFN1, AGFG1, ARL5B, ZNF800, ITCH, HNRNPLL, ZBTB1, FBXO28, SLC35A5, SETX, SPIN1, TIA1, RBM27, TRIP12, RLF, KRIT1, STAG2, ARHGAP12, ATP11B, ZBTB33, CCNT2, H1-2,
FAM8A1, ZMYM1, PRKCI, SLC30A6, XRCC5, FAM20B, KIAA0232, SLC30A9, EPC2, GTF2I, SEPTIN2, ATL2, CPNE3, MAP3K2, CTNNB1, CUL5, RICTOR, MEX3C, ZC3H11A, ZNF292, ZNF146, DNAJC10, FBXL4, SPRED1, LRPPRC,
CD46, MORC3, ADD3, DSG2, PLLP, TMEM165, RIMBP3C, HLTF, TOMM70, ZNF770, BTBD1, B3GNT2, ASNSD1, AHR, SUCO, GOLM2, EDEM3, FRS2, NUP205, COP1, TRMT1L, MTPN, TRUB1, ZZZ3, WAPL,
MANEA, NRSN1, TMEM248, RBM12B, TASOR2, PIK3R4, POLR2B, WASL, PIK3C2A, RYK, ZNF543, CASD1, MAP4K3, MKLN1, RLIM, ZNF107, SIKE1, UBE3A, APPL1, SCAMP1, TMEM106B, USP1, EFCAB14, TWF1, ZNF518A,
PPEF2, ZNF664, KLHL24, RAB22A, SACK1A, LRRC58, ZNF24, PAWR, ZYG11B, CLTC, PRKAA1, WDFY1, STT3B, KANSL1L, PIK3CA, HEATR1, OPA1, ZBTB10, HECTD1, SLC30A5, SMARCAD1, MIB1, VCPIP1, LMBR1, PTBP3,
ZFR, BNIP2, ARFGEF2, PTPN4, ICE1, XIAP, RHOQ, LCA5, PCMTD1, RNF138, NRIP1, STRN, TMEM260, ELMOD2, MBNL1, TMED2, TMED7, C5orf24, ACAP2, G3BP1, REST, PTCD3, NDUFS1, PREPL, DMXL1,
CAB39, ARHGEF12, NPAT, TNKS2, NUP133, CARNMT1, QKI, GTF3C3, RPS7, ATP6V1A, RBBP4, PKN2, FBXO34, IQGAP1, TMEM123, EFR3A, ERBIN, API5, TMEM87B, NAA50, CEP192, SLC71A2, PPP4R3A, LMAN1, GDI2,
TBL1XR1, CMTR2, YES1, DENND6A, PCNP, RAB10, TRAPPC11, RPRD1A, CUL3, INTS8, MCMBP, SNX13, XPO4, FAM199X, NCOA4, ZNF845, PRKRA, TAOK1, ZFP62, IREB2, ZNF572, DENND1B, DCUN1D1, GTF2A1, MON2,
VEZF1, CDK17, RNF103, DIPK2A, H2BC4, SOCS4, ACTR3, CLOCK, SCAF8, CDC50A, SLC25A40, SPCS3, H1-3, RAB11FIP2, HAPSTR1, PYURF, CEP97, SLAIN2, RAB2A, PDCD6IP, ATM, UBA6, RPS3A, EXOC1, SMAD2,
LIMS1, CTDSPL2, LIN7C, PAIP1, AHNAK, SLC38A2, RMP64, SLC25A36, YTHDF3, TM9SF3, SLC25A24, POT1, YWHAQ, PUM2, GLRX5, PI4K2B, PATJ, ADSS2, BMPR2, CIBAR1, GNA13, ATP2B1, MAGT1, LRBA, MOB1B

Transcription factor: SP3 (Sp3 transcription factor)
